# 3-methylglutaconic aciduria type 7b

Organism: Saccharomyces cerevisiae S288C
Source: Alliance of Genome Resources disease annotations
Evidence codes: IEA electronic annotation

A 3-methylglutaconic aciduria that has material basis in homozygous or compound heterozygous loss-of-function mutations in the CLPB gene on chromosome 11q13.4.

Associated genes (2):
- HSP104 (chaperone ATPase HSP104): implicated via orthology, IEA based on CLPB (Hsa)
- HSP78 (chaperone ATPase HSP78): implicated via orthology, IEA based on CLPB (Hsa)

Identifier: DOID:0081134
Synonyms: 3-methylglutaconic aciduria, type VIIB; 3-methylglutaconic aciduria, type VIIB, autosomal recessive; 3-methylglutaconic aciduria with cataracts, neurologic involvement and neutropenia; MEGCANN; MGCA7B
Parent terms: is a autosomal recessive disease; is a 3-methylglutaconic aciduria type 7
